# ZNF671 (zinc finger protein 671)

Organism: Homo sapiens
Source: ChEA3 tissue library, fibroblast
Content: genes co-expressed with the factor in samples of this tissue

Co-expressed genes (300):
CBLIF, RBM4B, RPL22P18, CTD-2381F24.1, NFE2, CTD-2105E13.6, PLCZ1, RP13-254B10.1, ALOXE3, RP3-388M5.8, RP5-1042K10.12, CTB-47B8.4, GCNT1P2, FCGR1CP, IPMKP1, RP11-750I4.2, HMGN3P1, GS1-165B14.2, AGGF1P2, CTB-179I1.1, RP11-470B22.1, AGGF1P1, RP11-453E17.4, RP11-154P18.2, RP11-553K23.2,
ELL3, SNRPFP2, JTBP1, PLAC1, MAP1B, ST13P16, GOLGA5P1, SAMD15, RP11-822E23.6, LRRC27, RP11-224O19.5, AL022578.1, MKNK2P1, RP11-507K12.1, SCAPER, AC098824.6, KCNJ18, EIF5A2P1, TRIM80P, RP11-467J12.3, SLC35D2, RP11-20I20.1, GNAT2, DDX47, RP11-790J24.2,
RP11-530I17.2, ISCA1P2, SEPHS1P4, RP5-1107A17.2, AC090960.1, FAR1P1, EIF4EP2, RP1-102E24.6, MOGAT2, RP11-79D8.2, MORC1, CTD-3057O21.1, ZNF415P1, RP11-449D8.3, RP11-74E24.2, CTD-2230M5.1, RP11-397P13.7, CD5, RNF217, RP11-731D1.1, MISFA, STPG3, ARR3, ADAM20, ENPP1,
ATP5PBP1, AGGF1P6, RP11-95J11.1, RP11-60E8.2, CTC-471J1.10, RP11-139F4.2, TSPYL1, KLHL31, BMP2KL, VTI1BP4, PTBP2, KB-1562D12.3, ZNF248, CDH12P4, HUS1, PRR4, RP11-665C16.1, FCGR1BP, ZNF45, KRT83, RP5-1041C10.3, AMZ2P1, PSMA5, HSD17B7P1, SH3YL1,
ALDH7A1P3, VAMP1, RP11-83M16.1, MTATP6P15, OMG, TAS2R43, GTF2B, RP11-759F5.1, ALDH7A1P1, GPSM2, TUB, RP1-121G13.3, SMG1P6, CCNYL3, CTD-2528L19.4, AC002400.1, AC007562.1, RP11-241J12.3, RP11-397A15.4, RP11-545M17.3, PLA2G4B, CLDN24, TOR1AIP2, CGRRF1, BCAS2P3,
CYP20A1, LPCAT2BP, IFT80, PLAG1, ANKRD36B, LRRC71, S100PBP, ZNF568, AC010492.5, ZNF547, RP5-1059H15.1, AC003006.7, COLQ, OR7E23P, ZNF700, RP11-556O9.3, CDC14A, CDK7, HNRNPA1P76, RP11-336N8.2, ZNF300, GS1-388B5.1, RP11-794C22.2, ENPP7P14, PRR25,
CTD-2224J9.7, SLC39A11, RP11-123C21.3, CFAP263, PIK3C3, AL590762.6, SETP12, FERMT3, RP11-83A24.1, RP11-673D15.8, C3orf52, YTHDF2P1, ZNF229, ZFX, DMTF1, FNTA, NME7, FASTKD2, ELL2P3, ACSBG2, ATP6V1A, PON2, GCSHP2, DDX3P2, RGS7BP,
FRG1JP, AC087499.9, UTY, MDH1, FAM227A, SUGT1P2, FAR2, RSPH14, PTEN, SLC10A5, GJC2, AC092066.6, RBPJP2, SUMO2P16, RP5-1132H15.3, MRPL9, ANKRD36C, ZKSCAN7, ZSCAN5B, BBS4, CEP126, EDA2R, ACER1, RP11-1166P10.7, N4BP2L2,
CIDECP1, CHN1, HTR1DP1, CR769776.3, OSTCP6, RP11-113C12.4, MBLAC1, RP5-836E8.1, CTD-2192J16.24, NAA20, CTB-75G16.1, CDY4P, DOP1A, SMTNL1, ELANE, THRAP3, C1orf56, APOM, CCDC32, ATAT1, RSPRY1, CR848007.5, IDI1, GRAMD1C, CDYL,
RP11-336F14.1, RHEBP1, DRICH1, ARL14, CTAGE9, GEMIN8, COX6A1, TRIM59, PTCD3, RP3-399J4.4, ARV1, C6orf62, UBE2V1P8, BTF3P12, RP11-406H23.5, ACTRT3, DCAF13P3, CTC-232P5.4, KLRF1, AP000304.12, BNIP2, CDS2, TRAPPC2, ZFP37, ZFP69,
RP11-588D3.1, DEDD, RP11-973N13.5, RPL21P136, RP11-211A18.2, NBPF2P, DCLRE1C, COG4, MCTP1, RP11-184I16.3, FNIP1, AC002310.13, PTCD2, AC009133.22, ANXA1, PTMAP4, RP11-16E23.4, RP11-235P11.1, TRA2A, RP11-56B16.1, ZMYM5, RP11-124G5.2, RP11-500M8.7, RP11-353N4.5, AP000936.5,
SSBP2, TMEM31, NAPEPLD, NDUFA12, FCGR1A, TMEM161B, PDCD4, ARIH2OS, AC159540.14, CFAP70, ZNF655, EXOSC3P2, SEC11C, RP11-293D9.2, TRGVB, SNRPEP2, CEP97, AC005480.1, CYP2AB1P, DDI1, RP11-475I24.9, EXOSC7, CREB1, NDUFV2, CTSLP4
